microRNA set: AAGGGUC
Species: Mus musculus
Database: miEAA, miRBase Seed family mature

microRNAs (1):
- mmu-miR-540-5p
